Bimatoprost
Homo sapiens, DSigDB

Evidence: approved drug, PubChem bioassay activity

Targets (1):
- PTGFR (prostaglandin F receptor)
